Organism: Homo sapiens
Source: MSigDB 2026.2.Hs, GO biological process

Members (111):
- AACS (acetoacetyl-CoA synthetase)
- ABAT (4-aminobutyrate aminotransferase)
- ABCC8 (ATP binding cassette subfamily C member 8)
- ACSL4 (acyl-CoA synthetase long chain family member 4)
- ADCY8 (adenylate cyclase 8)
- ADCYAP1 (adenylate cyclase activating polypeptide 1)
- ADORA1 (adenosine A1 receptor)
- AIMP1 (aminoacyl tRNA synthetase complex interacting multifunctional protein 1)
- ALDOA (aldolase, fructose-bisphosphate A)
- ARRB1 (arrestin beta 1)
- BAD (BCL2 associated agonist of cell death)
- BAIAP3 (BAI1 associated protein 3)
- BLK (BLK proto-oncogene, Src family tyrosine kinase)
- C2CD2L (C2CD2 like)
- CACNA2D1 (calcium voltage-gated channel auxiliary subunit alpha2delta 1)
- CACNG4 (calcium voltage-gated channel auxiliary subunit gamma 4)
- CAMP (cathelicidin antimicrobial peptide)
- CAPN10 (calpain 10)
- CARTPT (CART prepropeptide)
- CASR (calcium sensing receptor)
- CD38 (CD38 molecule)
- CRH (corticotropin releasing hormone)
- CRHR1 (corticotropin releasing hormone receptor 1)
- CRHR2 (corticotropin releasing hormone receptor 2)
- DOC2B (double C2 domain beta)
- DRD2 (dopamine receptor D2)
- DYNLL1 (dynein light chain LC8-type 1)
- ECRG4 (ECRG4 augurin precursor)
- EFNA5 (ephrin A5)
- FFAR1 (free fatty acid receptor 1)
- FFAR4 (free fatty acid receptor 4)
- FGA (fibrinogen alpha chain)
- FGB (fibrinogen beta chain)
- FGG (fibrinogen gamma chain)
- GABBR1 (gamma-aminobutyric acid type B receptor subunit 1)
- GCG (glucagon)
- GCK (glucokinase)
- GHRH (growth hormone releasing hormone)
- GHRHR (growth hormone releasing hormone receptor)
- GHRL (ghrelin and obestatin prepropeptide)
- GIPR (gastric inhibitory polypeptide receptor)
- GLUD1 (glutamate dehydrogenase 1)
- GNAS (GNAS complex locus)
- GPER1 (G protein-coupled estrogen receptor 1)
- GPLD1 (glycosylphosphatidylinositol specific phospholipase D1)
- GPRC6A (G protein-coupled receptor class C group 6 member A)
- GRP (gastrin releasing peptide)
- HFE (homeostatic iron regulator)
- HLA-DRB1 (major histocompatibility complex, class II, DR beta 1)
- HNF1A (HNF1 homeobox A)
- ILDR1 (immunoglobulin like domain containing receptor 1)
- INS (insulin)
- IRS2 (insulin receptor substrate 2)
- ISL1 (ISL LIM homeobox 1)
- ITSN1 (intersectin 1)
- JAK2 (Janus kinase 2)
- LRRC8A (leucine rich repeat containing 8 VRAC subunit A)
- MCU (mitochondrial calcium uniporter)
- MLXIPL (MLX interacting protein like)
- MRGPRE (MAS related GPR family member E)
- MYRIP (myosin VIIA and Rab interacting protein)
- NADK (NAD kinase)
- NEUROD1 (neuronal differentiation 1)
- NKX6-1 (NK6 homeobox 1)
- NLGN2 (neuroligin 2)
- NMU (neuromedin U)
- NNAT (neuronatin)
- NR0B2 (nuclear receptor subfamily 0 group B member 2)
- NR1H4 (nuclear receptor subfamily 1 group H member 4)
- OSBP (oxysterol binding protein)
- OXCT1 (3-oxoacid CoA-transferase 1)
- PCK2 (phosphoenolpyruvate carboxykinase 2, mitochondrial)
- PDX1 (pancreatic and duodenal homeobox 1)
- PLA2G6 (phospholipase A2 group VI)
- PPARD (peroxisome proliferator activated receptor delta)
- PPP3CB (protein phosphatase 3 catalytic subunit beta)
- PRKACA (protein kinase cAMP-activated catalytic subunit alpha)
- PRKACB (protein kinase cAMP-activated catalytic subunit beta)
- PRKACG (protein kinase cAMP-activated catalytic subunit gamma)
- PRKCA (protein kinase C alpha)
- PRKD1 (protein kinase D1)
- PRKN (parkin RBR E3 ubiquitin protein ligase)
- PSMD9 (proteasome 26S subunit, non-ATPase 9)
- RAB8B (RAB8B, member RAS oncogene family)
- RAC1 (Rac family small GTPase 1)
- RAPGEF3 (Rap guanine nucleotide exchange factor 3)
- RAPGEF4 (Rap guanine nucleotide exchange factor 4)
- RASL10B (RAS like family 10 member B)
- RBP4 (retinol binding protein 4)
- RFX6 (regulatory factor X6)
- RPH3AL (rabphilin 3A like (without C2 domains))
- SCT (secretin)
- SELENOT (selenoprotein T)
- SIRT3 (sirtuin 3)
- SIRT6 (sirtuin 6)
- SLC2A2 (solute carrier family 2 member 2)
- SLC30A8 (solute carrier family 30 member 8)
- SOX4 (SRY-box transcription factor 4)
- STX4 (syntaxin 4)
- SYBU (syntabulin)
- TARDBP (TAR DNA binding protein)
- TCF7L2 (transcription factor 7 like 2)
- TFR2 (transferrin receptor 2)
- TM7SF3 (transmembrane 7 superfamily member 3)
- TNFSF11 (TNF superfamily member 11)
- TRPA1 (transient receptor potential cation channel subfamily A member 1)
- TRPM4 (transient receptor potential cation channel subfamily M member 4)
- TRPM5 (transient receptor potential cation channel subfamily M member 5)
- TUNAR (transmembrane neural differentiation associated intracellular calcium regulator)
- UCN (urocortin)
- UCN3 (urocortin 3)

Gene set: GOBP_POSITIVE_REGULATION_OF_PEPTIDE_SECRETION
positive regulation of peptide secretion
Exact source: GO:0002793
